Structure: hippocampal fissure
Species: Mus musculus
Database: Alliance of Genome Resources curated wild-type expression
Identifier: EMAPA:36471
Parent terms: part of hippocampal formation
Aspect: anatomical structure

Genes expressed here (8):
- Ascl1 (achaete-scute family bHLH transcription factor 1): (TS26, RNA in situ) PMID:15084498
- Calb2 (calbindin 2): (TS26, immunohistochemistry) PMID:15084498
- Mki67 (antigen identified by monoclonal antibody Ki 67): (TS26, immunohistochemistry) PMID:15084498
- Reln (reelin): (TS27, immunohistochemistry) PMID:30861578; (TS27, RNA in situ) PMID:15525772; 3 more
- Gfap (glial fibrillary acidic protein): (TS28, RNA in situ) PMID:7720210; (TS27, immunohistochemistry) PMID:15525772
- Emx2 (empty spiracles homeobox 2): (TS26, RNA in situ) PMID:15084498
- Ccnd2 (cyclin D2): (TS26, immunohistochemistry) PMID:16627858; (TS25, immunohistochemistry) PMID:16627858
- Trp73 (transformation related protein 73): (TS27, immunohistochemistry) PMID:30861578
